Gene set: NCIH1648 LUNG
Species: Homo sapiens
Database: Enrichr library Cancer Cell Line Encyclopedia
Set type: genes highly expressed in a cancer cell line relative to other lines
Resource: https://portals.broadinstitute.org/ccle/home

Genes (67):
ABCG4, ANXA10, ARTN, C1QTNF9, C2CD4A, CCDC17, CCDC24, CLDN18, CPTP, CREG2, CRTAM, CX3CL1, CXCL10, CXCL11, CXCL3, CXCL6, DMRTA2, ENTPD3, FAT2, FER1L4, FRK, FRMD6-AS1, GABRP, GNAS-AS1, HCAR1,
HRH4, HTR7, IFNL2, IGSF11-AS1, IL36G, KRTAP4-6, LOC100292680, LOC100505839, LOC100506342, LOC100506731, LOC100507086, LOC100507267, LOC150197, LOC157381, LYNX1, MAP3K4, MMP13, MMP7, MMP9, MUC16, NCCRP1, NEURL3, NMRAL2P, OR8D2, PADI3,
PALB2, PAPLN, PCDH1, PLXNA1, PP2D1, RASSF9, RND1, SCGB1A1, SCNN1G, SLC2A12, SRC, SSMEM1, ST7-AS1, TAS2R39, UBD, WFDC10B, ZNF750
